# Neurofibromatosis, Type 3, mixed central and peripheral

Organism: Homo sapiens
Source: DisGeNET, curated associations
Class: Disease or Syndrome

Associated genes (4):
- NF2 (NF2, moesin-ezrin-radixin like (MERLIN) tumor suppressor): score 0.30; ORPHANET; 1 papers
- SMARCB1 (SWI/SNF related BAF chromatin remodeling complex subunit B1): score 0.30; ORPHANET; 2 papers
- LZTR1 (leucine zipper like post translational regulator 1): score 0.30; ORPHANET; 1 papers
- COQ6 (coenzyme Q6, monooxygenase): score 0.30; ORPHANET; 1 papers

UMLS: C2931480
